regulation of muscle organ development
Homo sapiens, Gene Ontology annotations

Any process that modulates the frequency, rate or extent of muscle development.

Identifier: GO:0048634
Parent terms: is a regulation of developmental process
Regulates: regulates muscle organ development
Child terms with annotated genes: regulation of striated muscle tissue development (26); negative regulation of muscle organ development (9); positive regulation of muscle organ development (14); regulation of ureter smooth muscle cell differentiation (1)
Aspect: biological process
Evidence codes: IGI genetic interaction

Genes annotated directly (3):
- DCANP1 (dendritic cell associated nuclear protein 1): involved in, IGI with TIFAB, NEUROG1 PMID:23419067
- NEUROG1 (neurogenin 1): involved in, IGI with TIFAB, DCANP1 PMID:23419067
- TIFAB (TIFA inhibitor): involved in, IGI with DCANP1, NEUROG1 PMID:23419067

Further genes annotated to more specific terms (28):
NACA, SHH, MYF6, FGF8, USP19, MEF2C, DLL1, ACTN3, MYOG, WNT3A, SFMBT1, IGF2, MYOD1, MRTFB, JPH2, TGFB1, MTPN, TWIST1, SIRT2, RPL3L, SOX15, FGF3, BMP4, LMOD3, SHOX2,
MYF5, MEGF10, CTNNB1
